# Age-related macular degeneration

Organism: Homo sapiens
Source: Human Protein Atlas

Genes (16):
- ABCA4 (ATP binding cassette subfamily A member 4)
- ARMS2 (age-related maculopathy susceptibility 2)
- C2 (complement C2)
- C3 (complement C3)
- C9 (complement C9)
- CFB (complement factor B)
- CFH (complement factor H)
- CFI (complement factor I)
- CST3 (cystatin C)
- CX3CR1 (C-X3-C motif chemokine receptor 1)
- ERCC6 (ERCC excision repair 6, chromatin remodeling factor)
- FBLN5 (fibulin 5)
- HMCN1 (hemicentin 1)
- HTRA1 (HtrA serine peptidase 1)
- RAX2 (retina and anterior neural fold homeobox 2)
- TLR4 (toll like receptor 4)
